Relations of Homo sapiens MCRIP1 in curated interaction databases, through Pathway Commons

MCRIP1 interacts with ACTA1 (IntAct) [PMID 26184334]; ATXN2 (IntAct) [PMID 26184334]; ATXN2L (IntAct/BioGRID) [PMID 26184334, 35271311]; ATXN3 (BioGRID) [PMID 30455355]; CELF1 (BioGRID) [PMID 29395067]; CEP135 (IntAct) [PMID 35709258]; DAZL (BioGRID) [PMID 29395067]; DCP1B (IntAct) [PMID 26184334]; DDX6 (IntAct/BioGRID) [PMID 24778252, 26184334, 35271311]; DNMT1 (IntAct/BioGRID) [PMID 21653829]; ECH1 (IntAct) [PMID 29426014]; EDC3 (IntAct) [PMID 26184334]; EDC4 (IntAct) [PMID 26184334]; EGLN3 (BioGRID) [PMID 26972000]; EIF3B (BioGRID) [PMID 35271311]; EIF4ENIF1 (IntAct) [PMID 26184334]; FAM120C (BioGRID) [PMID 29395067]; FUBP3 (BioGRID) [PMID 29395067]; FXR1 (BioGRID) [PMID 29395067]; FXR2 (IntAct) [PMID 26184334]; FZR1 (BioGRID) [PMID 33306668]; G3BP1 (IntAct/BioGRID) [PMID 26184334, 29395067]; G3BP2 (IntAct) [PMID 26184334]; HNRNPH2 (IntAct) [PMID 26184334]; IGF2BP2 (BioGRID) [PMID 29395067].
MCRIP1 interacts with KLF3 (IntAct/BioGRID) [PMID 35140242]; LARP7 (BioGRID) [PMID 26725010]; LCTL (IntAct) [PMID 26184334]; LSM12 (IntAct/BioGRID) [PMID 26184334, 29395067, 33961781]; LSM14A (IntAct) [PMID 26184334]; LSM14B (IntAct) [PMID 26184334]; MAP1B (IntAct) [PMID 26184334]; MAPT (IntAct) [PMID 35063084]; MCRIP2 (IntAct) [PMID 26184334]; METAP2 (BioGRID) [PMID 35271311]; MEX3B (BioGRID) [PMID 29395067]; MOV10 (BioGRID) [PMID 29395067]; MYC (BioGRID) [PMID 35013218]; MYCN (BioGRID) [PMID 35013218]; MYH4 (IntAct) [PMID 26184334]; NR3C1 (BioGRID) [PMID 31182584]; NUFIP2 (IntAct) [PMID 26184334]; P2RY6 (IntAct/BioGRID) [PMID 30833792]; PABPC1 (IntAct/BioGRID) [PMID 26184334, 29395067]; PABPC3 (IntAct) [PMID 26184334]; PATL1 (IntAct) [PMID 26184334]; PHB1 (BioGRID) [PMID 27025967]; PLEKHA4 (BioGRID) [PMID 31091453]; PPP1R16B (IntAct/BioGRID) [PMID 28330616]; PSPC1 (BioGRID) [PMID 35271311].
MCRIP1 interacts with PTPRH (IntAct/BioGRID) [PMID 28330616]; PUM1 (BioGRID) [PMID 29395067]; RBM47 (BioGRID) [PMID 29395067]; RBM8A (BioGRID) [PMID 35271311]; RBMS1 (BioGRID) [PMID 29395067]; RPL13A (IntAct) [PMID 26184334]; RPL14 (IntAct) [PMID 26184334]; RPL24 (IntAct) [PMID 26184334]; RPL29 (IntAct) [PMID 26184334]; RPL7 (IntAct) [PMID 26184334]; RPS13 (IntAct) [PMID 26184334]; RPS16 (BioGRID) [PMID 35271311]; RPS3 (IntAct) [PMID 26184334]; RPS4X (IntAct) [PMID 26184334]; RPS8 (IntAct) [PMID 26184334]; RTCB (BioGRID) [PMID 35271311]; SDC3 (BioGRID) [PMID 28330616]; SFPQ (IntAct) [PMID 26184334]; SMAP2 (BioGRID) [PMID 29395067]; SNRPD3 (IntAct) [PMID 26184334]; SRP9 (BioGRID) [PMID 35271311]; SRRM2 (IntAct) [PMID 26184334]; TNFRSF10A (IntAct/BioGRID) [PMID 30833792]; UBAP2L (BioGRID) [PMID 29395067]; UNK (BioGRID) [PMID 29395067].
MCRIP1 interacts with YBX1 (IntAct) [PMID 26184334]; YTHDF1 (BioGRID) [PMID 29395067]; YTHDF2 (BioGRID) [PMID 29395067]; YWHAG (IntAct/BioGRID) [PMID 36931259]; YWHAH (IntAct/BioGRID) [PMID 36931259]; YWHAQ (IntAct/BioGRID) [PMID 36931259]; ZC3H7A (BioGRID) [PMID 30995489]; ZFP36 (BioGRID) [PMID 29395067]; ZRANB1 (BioGRID) [PMID 35944360].